# NR2F2 (nuclear receptor subfamily 2 group F member 2)

Organism: Homo sapiens
Source: ChEA3 tissue library, circulatory
Content: genes co-expressed with the factor in samples of this tissue

Co-expressed genes (300):
ELK3, GATA3, WWTR1, FLI1, CMIP, EMCN, BRD3, RFK, ALDH1A2, MYRIP, UBE2R2, PBX2, GRIK5, ZBED3, RP11-183G22.1, TLE3, KCTD12, DEGS2, EPAS1, RPS4XP22, ADAMTS18, PIK3C2B, HOXA10-HOXA9, EIF4BP7, SELENON,
EEF1A1P24, NHSL2, EEF1A1P29, AQP5, RP11-553P9.1, CYYR1, RPL29P12, TSPAN5, EEF1A1P22, RPL7P26, LINGO1, MEX3A, BCAM, SOX13, FAM78A, ZNF467, RPL36A-HNRNPH2, PRICKLE1, EEF1A1P13, EEF1A1P9, ITGB4, SERPINH1P1, BGN, RPL5P9, ADAMTS7P1,
CPLX1, INO80B-WBP1, FOXC2, EIF3CL, WDR45BP1, RPL5P18, RPL5P30, RPL13P12, EEF1A1P12, ZNF423, EEF1A1P4, C17orf58, RP11-435I10.4, RP11-296A18.5, RPL12P15, RPS15AP5, SLCO2A1, RP11-219G10.1, EEF1A1P19, RP11-439L8.2, REC8, USP51, MAPRE2, MIMS3P, NRG1,
RUNX1T1, NFIC, GDF3, EEF1A1P33, RPSAP45, RP11-159H3.1, CTD-2576F9.1, BANF1P3, LDB2, ARHGAP17, HOXA9, GS1-184P14.2, RPS3AP43, FIGNL2, TSPAN18, EEF1A1P38, GDPD5, JAG2, SOX4, LPCAT2, ST8SIA6, RPL21P75, PPP1R14BP2, CPNE5, RPL5P27,
SNX19P2, HOXA5, SNX19P3, AC016894.1, HNRNPA1P61, HNRNPA1P12, SHANK3, HOXA10, DLL1, ACKR4, HOXA11, HIP1, RPL9P7, RAB14, RP11-574K11.31, RPSAP55, HNRNPCP3, TRIM5, CNN2P4, PRCP, CTC-260F20.3, C1orf226, PDLIM1, RTF1, RP11-475C16.1,
NOS3, PLTP, CIC, RPL5P5, RPL29P3, GPR146, SOX18, MANSC1, RPL5P29, RPL10P1, HOXA7, RNASE1, RP11-140L24.4, RPSAP29, PPIAP15, CROT, EIF4BP2, ACTN4P1, JPH4, PABPC1, RP11-104D3.2, SLC5A10, ZNF362, GATA2, RPL7P36,
ZMAT3, POTEF, RPL23AP63, TTYH3, NPR1, AP000281.1, NYNRIN, RPL21P4, CALCRL, RP11-7D5.2, UBN1, AC000089.3, BRD4, CTTNBP2NL, DMTN, RP11-9L18.2, MLXIP, DYRK1B, RP4-706A16.3, RP4-738P11.3, RPL17P26, CMBL, RPS4XP13, ADGRA2, EEF1A1P25,
ADCY4, FBXL7, RPL10AP6, LDLRAD3, HNRNPA1P34, RP11-342F17.1, TSPAN11, SKAP2, RHOJ, NFATC1, DAB2IP, ALDH3A1, FXYD6, ZNF711, OR5AK4P, RNF44, FTH1P7, RPL17-C18orf32, RPS10P28, RPS2P48, EFCC1, RP11-10D7.5, RP11-745A24.2, RP11-24H1.1, SLC5A2,
LAP3P2, LATS2, TMC7, RP5-1057J7.1, SLC6A6, RPL7P11, HOMER3, PCDH17, POLRMTP1, RP11-146N23.1, RPL7P48, RPS2P35, ATP5F1AP2, HOXA4, TMSB4Y, AIF1L, TRAF7, MTCO1P2, EBF4, PCBP2, EEF1GP3, BTF3P13, KPNA3, RPL4P4, RPL3P7,
HNRNPUL1, DHH, TPT1P5, RP11-112J1.1, TSHZ1, PROCR, CEP68, RPL7P59, KMT5AP1, C5orf24, HOXD4, ANKRD19P, RPL7P47, MARCKSL1, PMCH, WWC3, RP11-144C15.2, RPL29P7, AGBL5, RP11-680G24.4, CAVIN2, MTMR10, RP11-58A17.2, HNRNPA1P52, PDE4DIPP4,
ARAP3, EEF1A1P28, FTH1P16, TPT1P12, HNRNPA1P35, RFX1, USP48, RALGAPA2, RGS5, MTA1, HNRNPA1P21, WASF1, RPL7AP34, BDH2P1, CIMAP3, ANP32A, RP1-292B18.1, VWFP1, AR, KLHL13, CFL1P2, DYNC1I1, SCX, NRP2, RP11-512M8.5,
RP11-771F20.1, RPL12P33, RPL12P19, TGM2, EIF4A1P10, GS1-257G1.1, RP11-286H14.4, MDK, MTND6P22, HAPLN3, RGS12, LARP1, RP11-326E7.1, NAP1L4P3, ATG9B, CRACDL, SHE, VGLL4, GAPDHP67, KLHL4, TPT1P11, MTRNR2L3, PEBP1P2, ZNF664, FOXC1
